Organism: Gallus gallus
Source: Gene Ontology annotations
Aspect: biological process
Evidence codes: IEA electronic annotation

Genes annotated directly: involved in, IEA (4):
- SEPTIN7 (septin 7)
- SEPTIN9 (septin 9)
- WRAP73 (WD repeat containing, antisense to TP73)
- CEP135 (centrosomal protein 135)

GO term: positive regulation of non-motile cilium assembly
Any process that activates or increases the frequency, rate or extent of non-motile cilium assembly.
Identifier: GO:1902857
Parent terms: is a positive regulation of cilium assembly; is a regulation of non-motile cilium assembly
Regulates: positively regulates non-motile cilium assembly
